Organism: Mus musculus
Source: miEAA, GO Annotations indirect mature

microRNAs (17):
mmu-miR-3113-5p mmu-miR-302b-3p mmu-miR-3110-5p mmu-miR-291a-3p mmu-miR-105 mmu-miR-150-5p mmu-miR-295-3p mmu-miR-302d-3p mmu-miR-5125 mmu-miR-3474 mmu-miR-17-5p mmu-miR-223-3p mmu-miR-5127 mmu-miR-1981-5p mmu-miR-302a-3p mmu-miR-294-3p mmu-miR-1971

microRNA set: nucleotide-excision repair complex (GO:0000109)
